Organism: Homo sapiens
Source: ChEA3 tissue library, skin
Content: genes co-expressed with the factor in samples of this tissue

Co-expressed genes (300):
GBX2, ST8SIA2, POU3F4, POU3F2, PRTG, NES, LRRC55, CTNND2, SOX1, PCDH8, HNRNPUP1, CNTFR, EPCIP, CPNE4, DBX1, KLHDC8A, RFX4, DPYSL5, CRB2, SEMA5B, APC2, EN2, PAX5, EFCC1, SOX3,
TRAPPC13P1, DPYSL4, RP11-216N14.5, PEG10, NCAN, LRRC4B, SCRT1, IGFBPL1, DCC, ILDR2, POU3F3, PCDH19, NEUROG2, CELF3, IL6STP1, IGDCC3, RP11-431K24.2, KRTAP15-1, ETF1P3, CYP2A13, ST6GALNAC5, SMOC1, TMEM151B, ANKRD33, TAAR3P,
CBX8, SPSB4, TUBA1A, RP11-700P18.1, GAP43, PREX1, EN1, PXT1, H2BP1, BASP1P1, NKAIN4, EIF4A2P4, NEURL2, TSPAN18, TOX3, CTXN1, UBE2SP1, LPL, CNPY1, TTYH1, BTBD17, KCNC1, MSI1, PCDHGA3, GREB1L,
GRM3, SORBS2, CTC-398G3.6, PLCH1, TMEM200C, VDAC1P11, COL2A1, SOX11, CACNG4, RP1-161N10.1, NXPH1, DCHS1, GSX1, MACROH2A2, PTPRZ1, OR5AK4P, PTPRD, MARCKSL1, FOXB1, LRRTM3, LY6H, AURKAP1, MLC1, RP11-72M10.7, RTL1,
AC007041.2, DTX4, PTPRN2, ELFN1, APLP1, TENM3, MYO1H, TMEM121B, SHD, CRMP1, PCDHGB6, HMGN2P6, SDC2, FREM1, OR5AK2, SNX18P13, PCDH15, BRSK2, RP11-570P14.1, RHBDL3, KCNH8, KCNQ2, PAX6, AGAP2, WSCD1,
RP11-364B14.3, KBTBD11, DNAJB5P1, SOX21, ZIC4, MMD2, TSPAN11, NRGN, FXYD6, MEX3A, LGI2, FIGNL2, CKB, HMGN2P15, MTTP, GXYLT1P3, NACAD, ZSCAN23, SYNGAP1, RP11-56P9.5, CCDC177, SNRPGP2, BNIP3P1, RGMA, STMN3,
MYL12BP1, SIAE, CACNG7, SEPTIN3, ZNF423, SUGP1, SLC8A3, EFNA2, CRABP1, GRIA4, UBTFL11, NEFL, RBKS, HMGN2P3, LYPD1, CNN2P2, DAW1, FGFBP3, NEFM, ABTB2, PTN, CNIH2, ZNF324B, H2AC15, SCAND3,
ADGRL2, ADAMTS7P1, NRP2, ZBTB12, ADAMTS18, RP11-628J14.1, MN1, DCAF12L2, TUBB2B, SNAI1P1, LMNB1, CNKSR2, CDH2, MDK, SHC3, SYNDIG1, C19orf73, NEUROG3, SIPA1L2, ZGPAT, RING1, RP11-96L14.8, HS6ST1, LRIG1, PODXL2,
PRDM12, TAGLN3, PNMA2, PTMS, CTD-2550O8.5, BSN, KIF1B, BAALC, FAM171A2, ANKRD63, RP11-341A11.3, RPL24P4, MYH10, MAPK10, C19orf48P, NOVA1, PDIA3P1, RGS8, NXF4, FYN, ILF3, RPRML, ZNF887P, AC091493.1, CELF5,
SHISA3, FGFRL1, GREB1, NDUFS7, GALP, SLITRK1, CYP26A1, FOXP4, ZNF414, NXPH2, FAM81A, PATZ1, EWSR1, KLHL14, RP11-424C20.2, CCDC182, RNF215, MTCL1, ARHGEF25, TRIM24, LLGL1, AGPAT4, CT47A7, AC008686.1, CRISPLD1,
NCAM1, CHD5, RP11-358L22.2, TUBB3, OPRK1, GLI3, ZNF688, MANEAL, ZSCAN1, MAGI1, AC069368.3, B4GALNT4, RP11-451G4.2, CACNG1, OR5AO1P, USP11, CACHD1, PLEKHG2, FABP7, LRRC4C, ASCL1, AC002429.5, RABGGTB, BRPF3, NHSL2,
ZNF784, ELAVL3, USF1, DDAH2, TEAD2, CELF4, MAGED4B, PLCG1, COTL1, GPR35, PBX2, SHF, EFNB3, RP11-717K11.2, OLIG1, ASPNAT, CDC5L, CALY, GLYR1, DBN1, RP11-136C24.3, NECAB2, RBM14, CDO1, CCNI2

Transcription factor: ZIC1 (Zic family zinc finger 1)
